Organism: Mus musculus
Source: UniBind robust binding sites (part 2 of 4)
Method: ChIP-seq peaks with a well-placed motif match, within 1000 bases of a transcription start site; from most of the collection's experiments

Genes with a site, most supported first, continued:
Trmt5, Slc38a6, Ppp2r5e, Gm48806, Ttc7b, Serpina1d, Serpina1a, Serpina1c, Serpina1e, ENSMUSG00000098709, Gm27528, Gm3379, 5033406O09Rik, Zfp386, Macc1, Gm30239, ENSMUSG00000087173, Fam50b, Gm8231, Gm47711, ENSMUSG00000103789, Gm47348, Gm47683, Gm34276, Rnf144b,
ENSMUSG00000113888, Lect2, Smad5, ENSMUSG00000098328, ENSMUSG00000098614, ENSMUSG00000098732, Rpl13-ps2, 4930455J16Rik, Gm47947, Gas1, Gm48488, ENSMUSG00000114452, Fbp1, ENSMUSG00000089827, ENSMUSG00000114554, Lysmd3, Rasa1, Gm24578, Atxn7, Gm26660, Gm18215, Itih3, Gm49024, Gmfb, Tlr11,
Oxa1l, Myh7, Emc9, Ift88, Clu, Gulo, Pdlim2, Lpar6, ENSMUSG00000089733, Klf5, Stk24, C6, Card6, ENSMUSG00000115829, Gm34150, Gm49282, Rad21, ENSMUSG00000115200, Fbxo32, Gm15943, Gm28976, Gm17189, Gm15945, Puf60, Exosc4,
Apol7a, Mpst, ENSMUSG00000092494, Cyp2d10, ENSMUSG00000098722, Gm19267, Cyp2d26, Gm38144, 1110013H19Rik, Nr4a1, Gm15835, Ehhadh, Hrg, Kng1, St6gal1, BC106179, Gramd1c, Sidt1, Cblb, Nxpe3, Hunk, Olig1, Rcan1, Cbr1, Hlcs,
Tbc1d24, Dnase1l2, 4930541O19Rik, Gm50312, Kctd20, ENSMUSG00000118382, Zfp871, Brd2, C2, Gm20547, ENSMUSG00000118642, Mrps10, ENSMUSG00000084288, Gm50008, ENSMUSG00000117486, Mtpap, Rab18, Colec12, Gata6, 4933424G05Rik, Cdh2, Ttr, Gm16090, Rnf125, Gm23207,
Hspa9, Eif4ebp3, Cep120, Gm50366, ENSMUSG00000118017, Gm10524, Fbxo15, 1810055G02Rik, Fkbp2, Slc22a26, Slc22a27, Tmem258, Ddb1, Tkfc, A430093F15Rik, Gm4952, Mir101b, Cyp2c53-ps, Cyp2c38, Cyp2c39, Mms19, Ubtd1, Gm16541, 4930414N06Rik, 2310034G01Rik,
Vwa2, Gfra1, Echdc3, Etl4, Pnpla7, Mrpl41, Gm25541, Gm13421, Sptan1, Rabgap1, Epc2, Mmadhc, Gm13483, ENSMUSG00000087040, Grb14, Mtx2, Or8u8, F2, ENSMUSG00000075020, Mpped2, Gm13975, Hypk, Serinc4, ENSMUSG00000087017, Gabpb1,
ENSMUSG00000098024, Gm10762, ENSMUSG00000001768, Nxt1, Sdcbp2, Pigt, Pard6b, Nfatc2, Pck1, Zfp704, Gm30667, Gm29135, Abhd18, 6430590A07Rik, Gm37170, Serp1, Eif2a, ENSMUSG00000106553, Selenot, Rarres1, Etfdh, 4930579G24Rik, Gask1b, ENSMUSG00000102191, Gatb,
ENSMUSG00000085527, Zfp687, ENSMUSG00000085956, Gm15444, ENSMUSG00000094812, Fmo5, Hmgcs2, Gm43189, Hsd3b8, Gm9678, Gm12400, Rsbn1, Gstm3, Agl, Lef1, Lef1os1, Ppa2, Gm43254, Gm30484, Adh5, Ccn1, ENSMUSG00000097183, Ssx2ip, ENSMUSG00000083186, Plag1,
Sdcbp, ENSMUSG00000086103, Gm11844, Decr1, Ccnc, Epha7, Tzmp1, Tdrd7, Anks6, Aldob, Klf4, Mup7, Mup11, ENSMUSG00000095532, Mup-ps20, Mup20, Mup3, ENSMUSG00000085404, Hdhd3, Foxd3, Gm12793, Oma1, Gm12718, Yipf1, Cyp4a32,
ENSMUSG00000096280, Kdm4a, Tie1, Rcc1, Sh3bgrl3, Ncmap, Rcc2, Zbtb17, Efhd2, Pex1, Rbm48, Dbf4, Atg9b, Prkag2, Paxip1, Dnajb6, ENSMUSG00000053121, ENSMUSG00000106229, Khk, Ppp1cb, Spon2, Mir3097, Fgfbp1, Kcnip4, Anapc4,
Stim2, ENSMUSG00000097640, Tlr1, Gm42729, Pds5a, Lnx1, ENSMUSG00000085657, Arhgap24, Gbp10, Lrrc8b, Gm43571, A930024E05Rik, Gm38102, Psmd9, Hcar2, Tpst1, Castor2, Gm15627, Lamtor4, Chst12, ENSMUSG00000093856, Arpc1b, Cyp3a57, Cyp3a59, Uspl1,
Gm20619, Gm27018, ENSMUSG00000097669, Sem1, Rpa3, Gm45062, Chchd3, Akr1b10, Mir7670, Mir704, Lrrc61, Aoc1, Tex261, ENSMUSG00000040078, Pcbp1, Aplf, E230015B07Rik, Rpl36-ps12, Gm44101, Gm15082, Apobec1, ENSMUSG00000107761, Cd9, Tmem52b, Etfbkmt,
Kmt5c, Pglyrp1, Trappc6a, Bloc1s3, Rabac1, Ceacam1, Cyp2a22, Egln2, Gm44924, Spint2, Zfp568, Fxyd1, Gm44992, Josd2, Ptov1, Saa4, Gm2788, Adamts17, Vps33b, Gm45548, Stim1, Trim34a, Mrpl17, Wee1, Ampd3,
Gm45614, Sox6, Lyrm1, Gm17136, Nupr1, Prss8, Gm45532, Or13s1-ps1, Gm45299, Gm45416, Rps23rg1, ENSMUSG00000108941, Erich1, ENSMUSG00000074461, Gm45412, Rnf122, Ubxn8, Gm45349, Frg1, Gm45693, Smim31, Ints10, Zfp963, Zfp617, Mylk3,
Ces2a, Cmip, ENSMUSG00000110453, Ca5a, Maml2, Icam5, Mir1900, Gm47079, Atg4d, Srpra, Foxred1, 4930546K05Rik, Cep164, Apoa5, Rexo2, Tex12, Rdx, Lingo1, Stoml1, Gm16759, Tinag, ENSMUSG00000098370, Gm34829, Gm39384, Rasa2,
ENSMUSG00000102097, Rbp1, Inhca, ENSMUSG00000090207, Hyal3, Map4, Gm36251, Osbpl10, Gm33460, Csrnp1, ENSMUSG00000111639, F9, F8a, Trex2, Gm6964, Eda2r, Cox7b, Rtl9, S100g, Gemin8, Tmem14a, Cavin2, Gm29453, Mob4, Spats2l,
Nop58, Nbeal1, Pard3bos3, Gm24942, Ino80d, Ino80dos, Idh1, Acadl, Ccl20, Kdsr, Klhdc8a, Gm8596, Gm37799, Platr23, Gm28501, Gm37101, Glrx2, ENSMUSG00000096851, Swt1, Trmt1l, ENSMUSG00000100357, Pou2f1, Gm26665, Mpz, Sdhc,
Spmip3, Drc8, Cdc42bpa, Nvl, Cnih4, Lamb3, Fbxo30, ENSMUSG00000097007, Bclaf1, ENSMUSG00000069713, ENSMUSG00000092051, Vnn1, Gm53002, Ncoa7, Sult3a1, ENSMUSG00000046463, ENSMUSG00000097742, Traf3ip2, Cdk19, Cep57l1, Gprc6a, Nus1, Asf1a, Mcm9, Gcc2,
Slc29a3, Supv3l1, 4930507D05Rik, Ccar1, A930033H14Rik, Pfkl, Gm47976, Wdr18, Pias4, Fzr1, Hal, Gm33543, Gm33782, Cep290, Rassf9, Rab3ip, ENSMUSG00000104443, Gm36041, ENSMUSG00000086499, Mir6917, Dgka, Smtn, Xbp1, Purb, Ddc,
ENSMUSG00000086439, Gm5431, Phykpl, 4930412M03Rik, Alkbh5, Akap10, ENSMUSG00000077457, ENSMUSG00000085762, Myh4, Asgr2, Derl2, Ube2g1, Rph3al, Ankrd13b, Mir7653, ENSMUSG00000084969, Dgkeos, Epn3, Spop, Gngt2, Atp5mc1, Krtap2-20, Dhx58, Atp6v0a1, Bloodlinc,
Plekhm1, Arf2, ENSMUSG00000099681, Kpna2, Apoh, Arsg, Abca8b, Abca9, Gm11736, Hid1, ENSMUSG00000064588, Tepsin, Sectm1b, Tbcd, 1110002L01Rik, ENSMUSG00000084597, Ubxn2a, 5033421B08Rik, ENSMUSG00000113616, Pik3cg, Arl4aos, Ifrd1, Gm47374, Arhgap5, Eapp,
Slc25a21, Gemin2, Gm47870, F730035M05Rik, Cdc50b, Hif1a, Fut8, ENSMUSG00000112150, Rad51b, Zfyve26, ENSMUSG00000044062, Plekhd1, Gm47439, Gm40893, Efcab11, Tdp1, Serpina10, Papola, ENSMUSG00000113830, Ncapg2, Akr1c18, Gm8784, H3c6, Aldh5a1, ENSMUSG00000086448,
ENSMUSG00000088573, Slc22a23, ENSMUSG00000114525, Gm10790, Gm33489, Gm48581, Fbp2, Gm47470, Cast, Tmem167, Xrcc4, Msh3, Dhfr, Cmya5, Scamp1, Gm32351, ENSMUSG00000051723, Gm24261, Ccdc125, Mast4, Ercc8, Ndufaf2, Rab3c, Gm48342, ENSMUSG00000097148,
Gm48857, Zswim8, Adk, Arf4, ENSMUSG00000090861, Itih1, 4933425B07Rik, Gm49319, ENSMUSG00000115100, Mir378c, Gm49302, Or5au1, Zfhx2, Cbln3, Khnyn, ENSMUSG00000101797, Sacs, ENSMUSG00000114902, Fbxo16, Bmp1, Itm2b, Sucla2, Kbtbd7, Tdrd3, Klhl1,
Gm25130, Tbc1d4, 9330188P03Rik, Ghr, Ranbp3l, Gm24844, Grhl2, Gm16136, Gm16137, Ncald, Gm49097, Lrp12, 4930548G14Rik, ENSMUSG00000115761, Zhx2, Gm2682, ENSMUSG00000116120, Plec, Oplah, Rpl3, ENSMUSG00000105167, Tef, Ppara, Ppp6r2, Rabl2,
Lrrk2, Dnajc22, Cox14, Gm16537, Krt83, Krt4, Hic2, Lamp3, ENSMUSG00000088049, 9230117E06Rik, Gm15651, Ahsg, Rtp4, 4632428C04Rik, Gm49404, Fyttd1, Kalrn, E130310I04Rik, Rabl3, Gtf2e1, Cfap91, Arhgap31, Gm15638, ENSMUSG00000064932, Tbc1d23,
Gm22797, Gm37311, Cryzl1, Pigp, Ttc3, ENSMUSG00000085329, Igsf5, Gm49948, Gm29719, Dynlt1b, Agpat4, Elob, Prss22, Gm50070, Noxo1, Gfer, Lmf1, Wdr24, ENSMUSG00000118107, Ergic1, Brpf3, Gm26885, Rnf8, ENSMUSG00000098374, ENSMUSG00000117376,
Gm50245, Zbtb12, Atat1, H2-T23, 9130008F23Rik, Slc25a27, Cyp39a1, Mdfi, Plin3, Gtf2f1, ENSMUSG00000109739, Arhgap28, ENSMUSG00000117637, Map4k3, ENSMUSG00000054957, ENSMUSG00000117611, ENSMUSG00000117393, Gm30117, Calm2, Gm28676, Epcam, Gm50090, Gm50055, Mib1, Dtna,
Zfp35, Wdr33, Proc, Stard4, Gm5820, ENSMUSG00000085289, ENSMUSG00000095541, ENSMUSG00000117780, Sema6a, Ndst1, Cd74, Mir122, Alpk2, Poli, Ctdp1, Atp9b, Gm50419, Timm21, Acy3, ENSMUSG00000024869, Gm16312, Nudt8, 4833408A19Rik, Gm37206, Ovol1,
ENSMUSG00000117861, Ubxn1, ENSMUSG00000080659, ENSMUSG00000046388, Ostf1, Papss2, Pank1, ENSMUSG00000069554, Cyp2c54, ENSMUSG00000114796, Slc68a1, ENSMUSG00000118040, Gm6967, Neurl1a, Gm19557, Gsto1, Fhip2a, B230217O12Rik, Prdx3, Zfp950, A230108P19Rik, ENSMUSG00000087485, Npdc1, Med27, Urm1,
Slc25a25, Snora65, ENSMUSG00000085087, Zbtb26, Zbtb6, Zeb2, Zeb2os, ENSMUSG00000098566, Cd302, Psmd14, Abcb11, Ubr3, ENSMUSG00000089015, Nckap1, Gm13686, Ambra1, Pax6, Bbox1, Gm13986, Pla2g4f, Ppip5k1, Mfap1b, ENSMUSG00000081219, Slc27a2, Sppl2a,
Ciao1, Tmem127, Ckap2l, Gm14023, Prnp, Prn, Gm36967, Dstn, Gzf1, Asxl1, 2500004C02Rik, Pxmp4, Gm14224, Lbp, Adig, Dhx35, Tshz2, Lsm14b, ENSMUSG00000104092, Skil, Kcnmb3, Afg2a, Nudt6, Slc7a11, Gm42608,
Gm42842, Tm4sf4, Tdo2, Tmem131l, Pbxip1, Adar, Hax1, Gm19710, Gm24185, S100a11, Lysmd1, Scnm1, Gm42578, ENSMUSG00000104646, Sike1, Gm43387, ENSMUSG00000104973, Gm4540, Gstm5, 4933431E20Rik, Rtca, Sass6, Rwdd3, Gm43652, Gbp3,
Gm42705, Rpf1, Dnase2b, Uox, Esrp1, Cpne3, Col15a1, Mup10, Mup22, Mup-ps16, Ambp, Tnc, Gm25653, Mllt3, Mir31, Caap1, Cyp2j5, Gm12705, Tmem59, Tut4, Btf3l4, Slc5a9, Gm12951, Guca2a, Txlna,
Atp5if1, Hmgn2, Stmn1, ENSMUSG00000092812, Rsrp1, ENSMUSG00000082743, Gale, ENSMUSG00000078519, Szrd1, ENSMUSG00000085395, Miip, H6pd, ENSMUSG00000082140, ENSMUSG00000085097, Dnajc11, Klhl21, Nol9, Tas1r1, Cdk6, Gm15611, Sema3e, ENSMUSG00000106269, Gm22656, Gm42848, Add1,
Mir7036b, Gm43791, Gm42983, Lcorl, ENSMUSG00000105459, Pi4k2b, Klb, Fryl, Ugt2b37, Slc4a4, Epgn, Areg, Thap6, ENSMUSG00000088949, Cxcl9, Lin54, Zfp326, Ccdc18, Tmed5, Acacb, ENSMUSG00000106838, Tmem116, Erp29, Ogfod2, ENSMUSG00000085433,
Nupr2, Rabgef1, Cldn4, Bcl7b, Ufsp1, Mir8116, Mospd3, ENSMUSG00000105408, Fbxl18, Actb, Trrap, Tex26, 1700012C14Rik, Gm13844, Plxna4os1, Akr1b7, Tmem139, Casp2, Arhgef5, Gm44731, ENSMUSG00000108117, Fabp1, Vamp8, Rtkn, Gm43890,
Nat8f2, Gm45217, 4930590J08Rik, Tmf1, Tmem40, Pex26, Dyrk4, Itfg2, Gm44000, ENSMUSG00000079295, Styk1, Gm17088, Mgst1, Sox5, Nlrp12, Leng9, Ube2s, Zfp524, Gm44973, Zim1, Zfp324, ENSMUSG00000082586, Sult2a4, Sult2a3, Obox4-ps2,
Gtpbp4-ps1, C5ar2, Rtn2, Apoe, Cxcl17, Dmac2, Tmem91, Cyp2s1, Gm46015, Mia, Gm21983, Zfp607a, Supt5, Sycn, Sipa1l3, Kmt2b, Mir3569, Gm17077, Etfb, Etfbl, Gm44814, Gm7238, Lmtk3, ENSMUSG00000087298, ENSMUSG00000077191,
Igf1r, Arrdc4, ENSMUSG00000108812, Pex11a, Wdr93, Gm45206, Rccd1, Abhd17c, ENSMUSG00000097016, Ccdc89, Nars2, Capn5, Inppl1, Pgap2, Swap70, Pik3c2a, ENSMUSG00000108461, ENSMUSG00000109478, Gm45792, Ldaf1, ENSMUSG00000109445, ENSMUSG00000053081, Usp31, ENSMUSG00000108580, ENSMUSG00000108504,
Lhpp, ENSMUSG00000110282, Tspan32os, Gm39128, 2310008N11Rik, Slc7a2, ENSMUSG00000045746, Gm10033, Zfp791, Tent4b, Bbs2, Slc38a7, Cdh16, Vps4a, Gm16208, ENSMUSG00000102271, Il34, ENSMUSG00000085068, Nudt7, ENSMUSG00000110459, Banp, Gm27011, Gm45805, Gm45746, Pdgfd,
Gm19212, Gm18160, ENSMUSG00000111097, Gm16568, Snx19, ENSMUSG00000111109, D630033O11Rik, Rnf26, Gm26737, Gm49380, Gm24166, Gramd2a, Gm17853, Smad6, Dis3l, Snx1, Ice2, Gm24200, ENSMUSG00000065346, Slc25a36, Amotl2, Atp2c1, Gm47575, Cspg5, Nradd,
Gm10030, Vill, Gm47097, Gm47121, Tfe3, Fmr1, ENSMUSG00000098736, Gm8501, F8, Fundc2, Zc4h2, Foxo4, Gjb1, ENSMUSG00000093916, Rnf128, Gm15012, Gm17604, Mid1, St18, Lactb2, Xkr9, Eloc, D030040B21Rik, Defb44-ps, Smap1,
Gm37906, Ptp4a1, Mgat4a, Mitd1, Mir6349, Gm15832, Gm38070, Gm28320, Gm28323, Stat1, Gm28178, Gm25502, ENSMUSG00000100811, Gm38218, Gm28497, ENSMUSG00000099707, Arpc2, Ctdsp1, Gm47791, ENSMUSG00000100744, ENSMUSG00000113084, Slc19a3, Gm47969, Atg16l1, Hjurp,
Gm19085, Septin2, Hdlbp, Sept2, D2hgdh, Panct2, Macir, Gin1, Ppip5k2, ENSMUSG00000100457, Slc35f5, Gpr39, Rab3gap1, Yod1, Snrpe, Aspm, Shcbp1l, Rgs16, Sft2d2, Creg1, Gm7626, Tagln2, 4933439K11Rik, Utp25, Aig1,
ENSMUSG00000112102, Nhsl1, Myb, Smlr1, Gm29571, Gm36908, Ptprk, Tspyl4, Marcks, Wasf1, Cdc40, ENSMUSG00000075162, Ros1, Cep85l, Pkib, Gm48086, Bcr, 2610028H24Rik, Sumo3, Cstb, Dot1l, Gm4924, Mir1251, Ube2n, Gm47671,
Gm18409, Zdhhc17, Glipr1, ENSMUSG00000112627, Dyrk2, Gm47009, Wif1, Dtx3, F420014N23Rik, Kif5a, Dctn2, Nab2, Rbms2, Pik3ip1, Polm, ENSMUSG00000085091, ENSMUSG00000104244, Gm12030, ENSMUSG00000096061, Ugp2, ENSMUSG00000077621, Pus10, Pex13, Gm12092, Rhbdf1,
Fgf18, Ublcp1, Havcr1, Ifi47, ENSMUSG00000082116, Or2o1, Mgat4b, Maml1, Rufy1, Rad50, ENSMUSG00000082380, Rapgef6, Lyrm7, Btnl10, Trim11, 2310058D17Rik, Slc25a35, Sat2, Eif5a, Med11, Pipox, Vtn, Taf15, Ppm1d, ENSMUSG00000077706,
Ankrd40, Kat7, Rpl19, Krtap17-1, Fzd2, ENSMUSG00000085360, Prr29, Gm11656, 4732490B19Rik, Slc39a11, Cdc42ep4, Otop3, Myo15b, Cbx2, Ccdc40, Tbc1d16, Slc25a10, Asxl2, ENSMUSG00000112694, Trib2, ENSMUSG00000097580, Rock2, Gm17746, ENSMUSG00000113669, Gm47713,
Gm19056, Gm18622, Snx13, Gm7008, G2e3, Dtd2, Gm46328, ENSMUSG00000113209, C87198, Gm31447, Klhdc1, Sos2, L2hgdh, Dmac2l, Atl1, Map4k5, Daam1, Dhrs7l, Zbtb1, Zbtb25, Gm35041, Atp6v1d, Eif2s1, Tgfb3, Gm48008,
Galc, Foxn3, Vrk1, Crip1, Gm35413, Larp4b, Gm47405, Lgals8, Ero1b, Zscan26, H3c11, Zfp322a, ENSMUSG00000088030, H4c3, Gm11341, BC005537, Tubb2a, Tubb2b, Gm47732, ENSMUSG00000114828, Dsp, Gm48570, ENSMUSG00000113553, Mirlet7d, Gm43262,
ENSMUSG00000114460, Ramacl, Irx1, Tert, 9330111N05Rik, Gm4814, Gm16243, ENSMUSG00000097932, Tnpo1, Serf1, ENSMUSG00000097022, Gtf2h2, Rnf180, Gm47776, Itga1, Gm49395, Fam3d, ENSMUSG00000089785, Ptprg, Top2b, Gm48312, Pofut4, Zmiz1, Nek4, Frmpd2,
Sftpa1, Gm48912, Gm49076, Dad1, Lrp10, ENSMUSG00000115767, Zdhhc20, Gm9012, Phf11d, Ebpl, Gm37820, Fam124a, Gm48433, ENSMUSG00000098365, Gm20667, Gm48968, Mtrf1, Elf1, Gm49218, Scel, Gpr180, ENSMUSG00000077661, ENSMUSG00000115146, Myo10, Gm15941,
Gm35019, ENSMUSG00000084562, Eif3e, Tyw2, ENSMUSG00000093387, Ly6a, Zfp623, Sack1h, Lrrc24, Apol10c-ps, Gm22107, Ddx17, Gtpbp1, ENSMUSG00000116157, Lncppara, Cdpf1, ENSMUSG00000116171, ENSMUSG00000092978, D030018L15Rik, Rpap3, Lima1, Gm49494, Tmt1a, Krt80, Krt8,
Gm36026, Csad, Prr13, Sec14l5, Tnp2, Litaf, Ercc4, Bfar, Pphln1-ps1, AA914427, Ap2m1, Map3k13, Liph, Senp2, Masp1, Gm45338, Lpp, Atp13a5, ENSMUSG00000116570, Gm49736, Bdh1, Rubcn, Wdr5b, Slc15a2, Eaf2,
Golgb1, Gm49599, Zbtb20, Phldb2, Gbe1, Gm38071, Gm11146, Mrpl39, Gm49611, Gart, ENSMUSG00000097139, ENSMUSG00000116929, Gm49798, Tmem242, ENSMUSG00000116644, Gm24794, Telo2, Percc1, Ciao3, Itpr3, Gm49838, ENSMUSG00000092512, AA388235, C4b, Gm20429,
Trerf1, Guca1b, Gm45330, Satb1, Zfp119b, Sh3gl1, Dpp9, Tnfsf14, Nudt12os, Tmem232, Togaram2, ENSMUSG00000117096, Xdh, Nlrc4, ENSMUSG00000117446, Zfp397, Lims2, ENSMUSG00000097363, Map3k2, ENSMUSG00000117727, Paip2, Gm50163, Pura, Sra1, Ndufa2,
Ik, Gm50397, Cd63-ps, Gm50361, Gm37774, Napg, Gm50169, Smad4, Cxxc1, Ier3ip1, ENSMUSG00000117732, Hsbp1l1, Tshz1, Mrpl21, Ighmbp2, Ndufv1, Bbs1, Peli3, ENSMUSG00000098462, Fen1, Keg1, ENSMUSG00000091014, Gcnt1, Pcsk5, Fxn,
Gm50116, Tnks2, Hhex, Tbc1d12, Lcor, Arhgap19, Zfyve27, BC037704, Lzts2, Btrc, Cfap43, Cacul1, Gm13185, Camk1d, Gm37340, Acbd5, Entpd8, Fnbp1, Eeig1, Stom, ENSMUSG00000081421, Strbp, Mir5128, ENSMUSG00000084938, 4930555B11Rik,
Gm13574, Mir6335, Nostrin, Dhrs9, Phospho2, Cfap210, Ttn, Sestd1, Ube2e3, Ypel4, Madd, Arhgap1, Zfp408, Pex16, Cd82, Gm10804, Ldlrad3, Trim44, Abtb2, Nat10, ENSMUSG00000076234, Gm13875, Prrg4, Meis2, Ganc,
Spata5l1, Cep152, Morrbid, ENSMUSG00000077004, Cds2, Hao1, ENSMUSG00000086450, Cnbd2, Scand1, Rpl21-ps9, Blcap, Fitm2, Dbndd2, Wfdc3, Osbpl2, 2700069I18Rik, Mynn, Mgst2, Cog6, Gm43376, Gm9645, Dhx36, ENSMUSG00000103905, Ift80, Smc4,
Gm37685, Trim2, Gm25167, Pklr, Il6ra, Gm42809, Jtb, Crtc2, Ints3, S100a3, BC021767, Cdc42se1, Mllt11, Bola1, H2ac21, Ankrd35, Hsd3b5, Gm42682, Tspan2, Tspan2os, A630076J17Rik, ENSMUSG00000106359, Cfap276, Elapor1, Rnpc3,
Dph5, Dbt, Palmd, Alg14, Gm42593, Bcar3, Alpk1, ENSMUSG00000076366, Slc9b2, Mttp, Tspan5, Kyat3, ENSMUSG00000104903, Gm2860, Usp33, 1810013D15Rik, Srsf11, Gm23860, Asph, ENSMUSG00000094344, Srsf12, Aptx, B4galt1, Sigmar1, Gne,
Rnf38, Acnat2, Mup-ps4, ENSMUSG00000096891, Mup19, Tlr4, Gm12646, ENSMUSG00000054351, Gm49891, Gm12602, Cdkn2a, Gm12609, Mysm1, ENSMUSG00000086251, Nfia, Plpp3, Coa7, Cc2d1b, Gm12743, 8030443G20Rik, Cmpk1, Pdzk1ip1, Tmem125, Zfp691, Cited4,
Hpcal4, Bmp8a, ENSMUSG00000087307, Ptp4a2, Snora44, ENSMUSG00000064949, Snora16a, ENSMUSG00000080615, ENSMUSG00000105911, Nr0b2, Mir7227, Syf2, Gm12982, ENSMUSG00000085002, Ifnlr1, Il22ra1, Luzp1, Tex46, Gm12986, Gm22180, Rap1gapos, Mir7020, Tmem51, Tmem51os1, Gm13156,
Park7, Smim1, Ssu72, Gm15730, 9530036O11Rik, Mapre3, Ost4, Zfp513, Nrbp1, Gm9970, Depdc5, Gm42867, Fbxl5, Cd38, Gm43183, D5Ertd615e, Qdpr, Ncapg, 1600023N17Rik, 5033403H07Rik, ENSMUSG00000077696, Gm15823, Gm43747, ENSMUSG00000107061, Igfbp7,
Tecrl, Ugt2b38, Gm15682, Gm43086, Naaa, Cxcl10, ENSMUSG00000088742, Gm19620, Crlf2, Chfr, Golga3, ENSMUSG00000086247, Myo1h, Gm57857, Sirt4, ENSMUSG00000081282, Gm43785, Slc8b1, Pheta1, ENSMUSG00000104719, Bcl7a, Zcchc8, Gm43661, Kmt5a, Gm42838,
Glt1d1, Gm42495, Gm42588, Zkscan1, Gm42815, Dnaaf5, ENSMUSG00000086873, Chlsn, Zfand2a, Tmem184a, Gm43195, Mad1l1, Brat1, Zdhhc4, ENSMUSG00000089889, Zkscan5, Cyp3a25, Gm23202, Gm27033, Gm15409, Gm42791, Brca2, Mios, Thsd7a, Tmem106b,
Gcc1, Flnc, Ube2h, 1700095J07Rik, Klhdc10, Tmem209, Mir29a, Slc35b4, Akr1b1, Tbxas1, Gm23010, Trbv31, Zfp777, ENSMUSG00000092928, Tax1bp1, Gm43966, Cpvl, 9130019P16Rik, Wipf3, Ggct, Avl9, Vmn1r4, Gm44289, Krcc1, ENSMUSG00000108344,
Atoh8, 0610030E20Rik, Gm44437, Dguok, Atp6v1b1, Gm43954, Gm43588, Gm44292, Snrnp27, Gkn3, Gm45901, Brk1, Pparg, Raf1, Washc2, 9530062K07Rik, Marchf8, Gm44957, Ninj2, Gm4651, Ndufa9, ENSMUSG00000106843, Gm26160, Lrp6, ENSMUSG00000108196,
Emp1, Pde6h, Aebp2, Slco1a4, Pyroxd1, Sinhcaf, Cnot3, ENSMUSG00000085039, Zfp784, Zfp551, Zscan18, Sult2a-ps2, Gm45510, ENSMUSG00000108807, Mill2, Lncob1, Zfp94, Plaur, Lipe, Prx, ENSMUSG00000087371, Zfp780b, Zfp74, Tbcb, Polr2i,
Hpn, Scn1b, Gm5329, Rras, Trpm4, Dbp, Sphk2, Rpl18, 1810049I09Rik, 4833412C05Rik, Chaserr, Gm44738, Cib1, Gdpgp1, Gm15880, Sec11a, Whamm, Gm45838, Zfand6, 2610206C17Rik, Rab38, Gm26981, Ppfibp2, Rpl27a, Ccp110,
Acsm1, Cog7, Gm44987, Mvp, ENSMUSG00000108617, ENSMUSG00000090460, Zfp688, Bag3, Edrf1, ENSMUSG00000091083, Cracr2b, Nadsyn1, Trappc5, Gm45231, Gm2448, Abhd13, Gm32540, 3930402G23Rik, Golga7, ENSMUSG00000109237, ENSMUSG00000084543, Ppp2cb, ENSMUSG00000054247, Gm38414, ENSMUSG00000110116,
ENSMUSG00000110321, ENSMUSG00000085672, Fgl1, ENSMUSG00000085445, Tlr3, Gm45542, Gm16675, Vegfc, Gm16178, Zfp930, Zfp781a, Ell, B3gnt3, Zfp882, Hsh2d, Il15, Phkb, Crnde, Ces1b, Dok4, Cbfb, Smpd3, Zfp612, Atmin, ENSMUSG00000065915,
Taf5l, Coa6, Tarbp1, Kbtbd3, Aasdhppt, Cep126, Jrkl, ENSMUSG00000097439, Prdm10, Gm25630, ENSMUSG00000111337, Gm48742, Tbcel, Nxpe1-ps, Plet1, 2310030G06Rik, Pou2af2, Zc3h12c, ENSMUSG00000032048, Hmg20a, Pkm, Gm49334, ENSMUSG00000052143, Uchl4, Tpm1,
Aqp9, Gm37983, Gm47790, Gsta4, Filip1, Senp6, Tpbg, Rwdd2a, Pgm3, Snhg5, Gm29139, Nmnat3, Faim, Esyt3, Mras, Gm28548, Manf, Gm17040, Hyal1, Ifrd2, Mir7088, Plxnb1, Gm35715, Rp31-ps19, Gm23889,
Gm49427, Rpl14, Ctnnb1, Shroom4, Pim2, Gm6787, Xk, Rap2c, Ints6l, Dkc1, Vbp1, Gm19200, Lpar4, Brwd3, 2810403D21Rik, Zmat1, Shroom2, Ubqln2, Ace2, ENSMUSG00000102706, Terf1, Pkhd1, Mir30a, Gm28644, ENSMUSG00000101612,
Ptpn18, Fam168b, Fer1l5, Pdcl3, Rpl31, Il18r1, Nck2, Tex30, Gm18303, Gm18849, Gm8326, Hibch, Ormdl1, Pms1, Gm28778, Aox1, Orc2, Gm15834, Flacc1, Gm37737, ENSMUSG00000086009, Fastkd2, Mdh1b, Gm28845, Gm28925,
Cps1, Gm16076, Gm29114, Gm29186, ENSMUSG00000100444, Tmbim1, Cyp27a1, Ptprn, Gmppa, Cul3, Gm37058, Mir6353, Cab39, Armc9, Gm29097, Eif4e2, Kcnj13, Gm15374, Ackr3, Gm29101, Pask, Ppp1r7, 4930440C22Rik, Pam, Gm18185,
Serpinb5, Tsn, Gm37745, ENSMUSG00000101791, Ddx18, Gm37551, Dars1, Pfkfb2, Gm28857, Gm28856, Slc45a3, Gm15851, Optc, Kdm5b, Ppp1r12b, Gpr37l1, Elf3, Rnpep, Csrp1, ENSMUSG00000104366, Gm37045, Cfh, Gm37599, Gm25663, Pla2g4a,
Hmcn1, Gm29188, Arpc5, Lamc2, ENSMUSG00000079138, Npl, Rnasel, C230024C17Rik, A830008E24Rik, Mir1927, Gm24988, Slc19a2, Nme7, Blzf1, Gm37748, Dusp12, Fcgr3, Tomm40l, Ufc1, ENSMUSG00000091993, Gm7804, Gm26077, ENSMUSG00000103367, Zbtb18, Gm26801,
Ahctf1, ENSMUSG00000073486, Gm37390, Gm37177, Gm5706, Gm8197, Capn8, Disp1, Hhipl2, ENSMUSG00000104022, Gm37223, Gm9722, Gm37849, Gm55759, Atf3, Ints7, Dtl, Gm20203, Gm38322, Mir205hg, Gm32250, ENSMUSG00000103867, Myct1, Gm16577, ENSMUSG00000111888,
Adgrg6, Heca, Gm48483, Tnfaip3, Gm48386, Taar7e, Gm15271, Ccn2, Rnf146, Gm30698, Hint3, Gm47693, ENSMUSG00000111358, Slc60a2b, ENSMUSG00000097890, Gm31992, Gtf3c6, Smpd2, Ppil6, Bend3, Cd24a, Ascc3, Gopc, Edar, Micu1,
ENSMUSG00000091184, Prf1, Ppa1, Aifm2, Mir7662, ENSMUSG00000112619, Cabcoco1, Bicc1, ENSMUSG00000084622, Gm48148, Gstt3, Gm20441, ENSMUSG00000085468, Col6a1, Aire, ENSMUSG00000099247, C2cd4c, Bsg, Gm25794, Gadd45b, ENSMUSG00000083808, Map2k2, Zbtb7a, Cactin, Nfic,
Zfp938, Txnrd1, Gm38560, ENSMUSG00000112084, Appl2, Cry1, Fbxo7, ENSMUSG00000097692, Hsp90b1, Gm16235, Rmst, Mir1931, Metap2, 2310039L15Rik, Gm34297, ENSMUSG00000112647, Poc1b, ENSMUSG00000055108, Gm47579, 9230102K24Rik, Csrp2, ENSMUSG00000112706, Thap2, ENSMUSG00000112822, Cnot2,
Gm10271, Gm5781, ENSMUSG00000112711, Saxo6, Gm47480, Helb, Tmbim4, Gm48435, Tbk1, Os9, Gm17201, Pa2g4, Dnajc14, Pisd-ps1, Gm12592, 4921536K21Rik, Dusp18, Gal3st1, Mtmr3, Ccdc117, A730071L15Rik, ENSMUSG00000079988, Ccm2, Gm24000, Cobl,
Gm16140, Actr2, Lgalsl, Gm12037, Gm12043, Ehbp1, Gm12050, Zrsr1, Rel, Pnpt1, ENSMUSG00000083917, Rtn4, ENSMUSG00000087474, Mir146, ENSMUSG00000092889, Rack1, Gm25296, Rasgef1c, Tbc1d9b, Rmnd5b, Gm12207, Gm11188, ENSMUSG00000085718, Irf1, Gm12223,
Faxdc2, Tom1l2, Gm45605, Zfp286, Tekt3, Elac2, Pirt, ENSMUSG00000087058, Ntn1, Rpl26, Tmem88, Cd68, Dvl2, Pelp1, Cxcl16, Zmynd15, Mis12, Gm23226, Txndc17, 4933427D14Rik, Gm57849, Slc13a5, Smtnl2, Zzef1, Cyb5d2,
ENSMUSG00000105756, Ctns, Shpk, ENSMUSG00000106179, Rpa1, Smyd4, Doc2b, Gm45027, Pigs, Slc46a1, AU040972, Psmd11, Tmem98, Lig3, Gm11423, Slfn2, ENSMUSG00000064856, Ap2b1, ENSMUSG00000085235, Hnf1b, Synrg, Tada2a, Rnft1, ENSMUSG00000096205, ENSMUSG00000098925

Transcription factor: Foxa1 (forkhead box A1)
